Organism: Homo sapiens
Source: Harmonizome dataset dbGAP Gene-Trait Associations
Set type: trait
Association: gene-trait associations curated from genetic association studies
Measurement: genetic association by data aggregation from genome-wide association and other genetic association studies

Genes (9):
FCER1A, IL13, HLA-W, STAT6, NAB2, ACKR1, RAD50, IL4R, LPP

Gene list: Immunoglobulin E
disease cluster belonging to disease group immune (Genetic Association Database)
